# DRM complex

Organism: Bos taurus
Source: Gene Ontology annotations
Aspect: cellular component
Evidence codes: IEA electronic annotation

A transcriptional repressor complex that contains the lin-9, lin-35, lin-37, lin-52, lin-53, lin-5is involved in 4-, dpl-1 and efl-1 proteins, and is involved in cell fate specification.

Genes annotated directly (1):
- LIN52 (lin-52 DREAM MuvB core complex component): part of, IEA

Identifier: GO:0070176
Synonyms: DP/Rb/MuvB
Parent terms: is a RNA polymerase II transcription repressor complex
